Organism: Homo sapiens
Source: MSigDB 2026.2.Hs, Human Phenotype Ontology

Members (7):
BHLHA9, SMO, LEF1, JUP, DSP, HOXD13, RERE

Set: HP_OSSEOUS_FINGER_SYNDACTYLY
Osseous finger syndactyly. Webbing or fusion of the fingers, involving soft parts and including fusion of individual finger bones. [https://orcid.org/0009-0006-4530-3154]
Exact source: HP:0010492
